Organism: Homo sapiens
Source: miEAA, NPInter mature

microRNAs (1):
hsa-miR-135b-5p

microRNA set: NONHSAG016518
